# blood circulation

Organism: Canis lupus familiaris
Source: Gene Ontology annotations
Aspect: biological process
Evidence codes: IBA biological aspect of ancestor; IEA electronic annotation

The flow of blood through the body of an animal, enabling the transport of nutrients to the tissues and the removal of waste products.

Genes annotated directly (1):
- F5 (coagulation factor V): involved in, IBA

Genes annotated directly: involved in, IEA (5):
- EDNRB (endothelin receptor type B)
- ATP1A2 (ATPase Na+/K+ transporting subunit alpha 2)
- EDNRA (endothelin receptor type A)
- NPR2 (natriuretic peptide receptor 2)
- UTS2R (urotensin 2 receptor)

Further genes annotated to more specific terms (169):
A0A8I3MKX3 A0A8I3MQN7 A0A8I3NAA7 A0A8I3P4I4 A0A8I3P5C4 A0A8I3PYI8 A0A8I3Q141 ACE ACE2 ADCY6 ADM ADM2 ADM5 ADORA2B ADRA1A ADRA1B ADRA1D ADRA2A ADRA2B ADRA2C ADRB1 ADRB2 ADRB3 AGT AGTR1
AGTR2 ANGPT1 ANPEP APOE ATP1B1 ATP6AP2 AVP AVPR1A AVPR1B AVPR2 BCR BDKRB2 BMPR2 CACNA1D CACNA2D1 CACNB2 CALHM5 CARTPT CASQ2 CDH5 CLDN5 CORIN CPA3 CSRP3 DDAH1
DLG1 DOCK4 DOCK5 DRD1 DRD5 EDN1 EDN2 EDN3 EMILIN1 ENPEP F2R F2RL1 FBN1 FERMT2 FGB FGG GATA6 GCH1 GCLC GCLM GLP1R GNA11 GNA12 GNA13 GPR37L1
GPR4 GPX1 GRK2 GSK3A HRH1 HRH2 HTR1A HTR1B HTR1D HTR2B HTR7 ID2 INS ITGA4 ITGA9 ITGB1BP1 KCNA5 KCNE2 KCNE3 KCNE5 KCNH2 KCNJ8 KCNK3 KCNMA1 KCNQ1
KLK1 KLK2 KNG1 LNPEP LRP5 MYH7 MYL2 MYL3 MYL4 MYL7 NOS1 NOS2 NOS3 NPPA NPPB NPR1 OCLN OR51E2 OXGR1 OXTR P2RX4 P2RY2 PDE1C PDE2A PDE3A
PKP2 PLEC PLVAP PRCP PRKAA1 PTPRJ QRFP RANGRF REN RGS2 RNLS RYR2 SCN10A SCN1A SCN1B SCN2B SCN3B SCN5A SCPEP1 SERPINF2 SGCD SGCG SGCZ SH3GL2 SNTA1
SVEP1 TAC3 TBXA2R TCAP TGFB1 TJP1 TJP2 TJP3 TNNC1 TNNI1 TNNI2 TNNI3 TNNT2 TRDN TRPV4 TTN UTS2B WNK1 WNK4

Identifier: GO:0008015
Parent terms: is a circulatory system process
Child terms with annotated genes: regulation of blood pressure (72); regulation of vascular permeability (22); heart contraction (46); blood vessel diameter maintenance (61)
